Organism: Saccharomyces cerevisiae S288C
Source: Alliance of Genome Resources disease annotations
Evidence codes: IEA electronic annotation; IMP mutant phenotype; ISS sequence or structural similarity

Associated genes (3):
- SDH1 (succinate dehydrogenase flavoprotein subunit SDH1): implicated, IMP PMID:28724664; ISS based on SDHA (Hsa) PMID:28724664
- SDH2 (succinate dehydrogenase iron-sulfur protein subunit SDH2): implicated via orthology, IEA based on SDHB (Hsa)
- SDH7 (Sdh7p): implicated, ISS based on SDHAF3 (Hsa) PMID:28738844

Further genes annotated to more specific terms (8):
- SDH5 (succinate dehydrogenase assembly factor SDH5)
- KGD2 (dihydrolipoyl transsuccinylase)
- TIM18 (Tim18p)
- SHH4 (protein SHH4)
- SDH3 (succinate dehydrogenase cytochrome b subunit SDH3)
- SDH9 (succinate dehydrogenase SDH9)
- SDH4 (succinate dehydrogenase membrane anchor subunit SDH4)
- SHH3 (protein SHH3)

Disease: pheochromocytoma
An endocrine organ benign neoplasm that arises within the adrenal medulla, releasing epinephrines and norepinephrines hormones that cause either episodic or persistent high blood pressure.
Identifier: DOID:0050771
Synonyms: phaeochromocytoma; pheochromocytomas
Parent terms: is a endocrine organ benign neoplasm
Child terms with annotated genes: paraganglioma (11)
